Complement Cascade R-HSA-166658
Homo sapiens, Enrichr library Reactome 2022

Set type: genes taking part in a curated pathway
Resource: https://reactome.org/download-data

Genes (55):
AKR1C1, C1QA, C1QB, C1QC, C1R, C1S, C3, C3AR1, C4A, C4B, C4BPA, C4BPB, C5, C5AR1, C5AR2, C8A, C8B, C8G, CD19, CD46, CD55, CD59, CD81, CFB, CFH,
CFHR1, CFHR2, CFHR3, CFHR4, CFHR5, CFI, CLU, COLEC10, COLEC11, CPB2, CPNE1, CPNE2, CR1, CR2, ELANE, FCN1, FCN2, FCN3, GZMM, HNRNPC, IGLL5, MASP1, MASP2, MBL2, PIKFYVE,
PROS1, PSMA7, SERPING1, TTF2, VTN
